# T cell receptor signaling pathway (GO:0050852)

Organism: Homo sapiens
Source: miEAA, GO Annotations indirect mature

microRNAs (1123):
hsa-miR-4695-5p, hsa-miR-376a-2-5p, hsa-miR-182-5p, hsa-miR-6803-5p, hsa-miR-181d-5p, hsa-miR-498-5p, hsa-miR-4755-3p, hsa-miR-3154, hsa-miR-4703-3p, hsa-miR-423-3p, hsa-miR-142-3p, hsa-miR-548aq-3p, hsa-miR-5089-5p, hsa-miR-10b-5p, hsa-miR-378a-3p, hsa-miR-4525, hsa-miR-584-5p, hsa-miR-3616-5p, hsa-miR-6851-5p, hsa-miR-6881-3p, hsa-miR-3074-3p, hsa-miR-2681-5p, hsa-miR-1248, hsa-miR-6810-5p, hsa-miR-4727-3p,
hsa-miR-197-5p, hsa-miR-140-5p, hsa-miR-6885-5p, hsa-miR-6736-3p, hsa-miR-4433a-3p, hsa-miR-3927-3p, hsa-miR-1260a, hsa-miR-1249-5p, hsa-miR-200a-3p, hsa-miR-1227-3p, hsa-miR-6131, hsa-miR-218-5p, hsa-miR-2278, hsa-miR-29a-3p, hsa-miR-548n, hsa-miR-409-3p, hsa-miR-1277-5p, hsa-miR-6124, hsa-miR-6890-3p, hsa-miR-616-5p, hsa-miR-6875-5p, hsa-miR-486-3p, hsa-miR-192-5p, hsa-miR-4762-3p, hsa-miR-6769b-3p,
hsa-miR-4428, hsa-miR-2276-5p, hsa-miR-548ah-5p, hsa-miR-629-3p, hsa-miR-4680-3p, hsa-miR-4530, hsa-miR-186-3p, hsa-miR-6787-3p, hsa-miR-3914, hsa-miR-346, hsa-miR-522-3p, hsa-miR-2054, hsa-miR-4307, hsa-miR-9-5p, hsa-miR-132-3p, hsa-miR-524-5p, hsa-miR-7151-3p, hsa-miR-548d-3p, hsa-miR-4451, hsa-miR-6726-3p, hsa-miR-502-5p, hsa-miR-148a-3p, hsa-miR-31-3p, hsa-miR-152-3p, hsa-miR-5682,
hsa-miR-299-3p, hsa-miR-4793-5p, hsa-miR-6765-3p, hsa-miR-6807-3p, hsa-miR-6729-5p, hsa-miR-6876-5p, hsa-miR-4747-3p, hsa-miR-25-5p, hsa-miR-4534, hsa-miR-130b-3p, hsa-miR-484, hsa-miR-520a-5p, hsa-miR-1253, hsa-miR-5689, hsa-miR-3692-5p, hsa-miR-6086, hsa-miR-7515, hsa-miR-4723-3p, hsa-miR-15b-5p, hsa-miR-6780a-5p, hsa-miR-6823-3p, hsa-miR-4709-3p, hsa-miR-606, hsa-miR-188-5p, hsa-miR-548bb-3p,
hsa-miR-511-3p, hsa-miR-5589-5p, hsa-miR-374a-5p, hsa-miR-6501-5p, hsa-miR-4728-5p, hsa-miR-4421, hsa-miR-27b-3p, hsa-miR-6751-5p, hsa-miR-6073, hsa-miR-3180-5p, hsa-miR-6747-3p, hsa-miR-365b-3p, hsa-miR-7847-3p, hsa-miR-3929, hsa-miR-671-5p, hsa-miR-4738-3p, hsa-miR-1537-3p, hsa-miR-4748, hsa-miR-22-5p, hsa-miR-7162-3p, hsa-miR-1226-5p, hsa-miR-215-3p, hsa-miR-6790-5p, hsa-miR-580-5p, hsa-miR-3150b-3p,
hsa-miR-3065-5p, hsa-miR-4516, hsa-miR-6748-5p, hsa-miR-6812-5p, hsa-miR-185-5p, hsa-miR-4802-3p, hsa-miR-4275, hsa-miR-320a-3p, hsa-miR-1185-1-3p, hsa-miR-548g-5p, hsa-miR-4735-5p, hsa-miR-5692c, hsa-miR-653-3p, hsa-miR-6835-5p, hsa-miR-654-5p, hsa-miR-20b-3p, hsa-miR-4717-5p, hsa-miR-4789-5p, hsa-miR-6727-3p, hsa-miR-373-3p, hsa-miR-1226-3p, hsa-miR-103a-3p, hsa-miR-6807-5p, hsa-miR-424-3p, hsa-miR-4733-3p,
hsa-miR-568, hsa-miR-4524b-5p, hsa-miR-139-3p, hsa-miR-4269, hsa-miR-33a-3p, hsa-miR-6892-5p, hsa-miR-516b-5p, hsa-miR-1287-5p, hsa-miR-4476, hsa-miR-130b-5p, hsa-miR-4661-3p, hsa-miR-516a-5p, hsa-miR-6837-5p, hsa-miR-3139, hsa-miR-4795-3p, hsa-miR-188-3p, hsa-miR-4469, hsa-miR-6894-5p, hsa-miR-607, hsa-miR-5698, hsa-miR-425-5p, hsa-miR-7106-3p, hsa-miR-4755-5p, hsa-miR-7-5p, hsa-miR-4252,
hsa-miR-6883-5p, hsa-miR-6797-5p, hsa-miR-186-5p, hsa-miR-6844, hsa-miR-223-5p, hsa-miR-4487, hsa-miR-5197-3p, hsa-miR-6861-5p, hsa-miR-106b-5p, hsa-miR-30a-5p, hsa-miR-222-3p, hsa-miR-4524a-3p, hsa-miR-668-3p, hsa-miR-302e, hsa-miR-6816-5p, hsa-miR-128-3p, hsa-miR-4701-5p, hsa-miR-4774-5p, hsa-miR-383-5p, hsa-miR-744-5p, hsa-let-7f-5p, hsa-miR-520f-3p, hsa-miR-4296, hsa-miR-29c-3p, hsa-miR-4726-5p,
hsa-miR-8084, hsa-miR-93-5p, hsa-miR-221-3p, hsa-miR-6879-3p, hsa-miR-519c-3p, hsa-miR-4794, hsa-miR-574-5p, hsa-miR-21-3p, hsa-miR-6843-3p, hsa-miR-1913, hsa-miR-6873-5p, hsa-miR-6758-5p, hsa-miR-4710, hsa-miR-4513, hsa-miR-6841-3p, hsa-miR-6511b-5p, hsa-miR-633, hsa-miR-4694-3p, hsa-miR-4676-5p, hsa-miR-6887-5p, hsa-miR-92a-2-5p, hsa-miR-1303, hsa-let-7a-5p, hsa-miR-5580-3p, hsa-miR-3155b,
hsa-miR-4753-5p, hsa-miR-1180-3p, hsa-miR-449c-5p, hsa-miR-4418, hsa-miR-6732-3p, hsa-miR-551b-5p, hsa-miR-425-3p, hsa-miR-4723-5p, hsa-miR-6513-5p, hsa-miR-1238-3p, hsa-miR-6771-5p, hsa-miR-541-3p, hsa-miR-603, hsa-miR-658, hsa-miR-5586-3p, hsa-miR-32-5p, hsa-miR-4650-3p, hsa-miR-7106-5p, hsa-miR-4306, hsa-miR-500b-3p, hsa-miR-151a-3p, hsa-miR-6836-5p, hsa-miR-3184-3p, hsa-miR-6773-5p, hsa-miR-4781-3p,
hsa-miR-183-5p, hsa-miR-648, hsa-miR-455-3p, hsa-miR-4251, hsa-miR-6793-3p, hsa-miR-509-3p, hsa-miR-340-5p, hsa-miR-378h, hsa-miR-4257, hsa-miR-135b-5p, hsa-miR-4312, hsa-miR-5001-3p, hsa-miR-4500, hsa-miR-19a-3p, hsa-miR-6825-5p, hsa-miR-27a-3p, hsa-miR-24-3p, hsa-miR-3175, hsa-miR-5007-5p, hsa-miR-4707-3p, hsa-miR-1271-5p, hsa-miR-3133, hsa-miR-410-3p, hsa-miR-4781-5p, hsa-miR-3671,
hsa-miR-6787-5p, hsa-miR-219b-3p, hsa-miR-339-5p, hsa-miR-1257, hsa-miR-302a-5p, hsa-miR-4454, hsa-miR-4649-5p, hsa-miR-362-3p, hsa-miR-4727-5p, hsa-miR-3162-5p, hsa-miR-363-3p, hsa-miR-6848-3p, hsa-miR-642b-3p, hsa-miR-4483, hsa-miR-6856-5p, hsa-miR-5590-3p, hsa-miR-3148, hsa-miR-381-3p, hsa-miR-378e, hsa-miR-1208, hsa-miR-3913-5p, hsa-miR-6721-5p, hsa-miR-4505, hsa-miR-3941, hsa-miR-488-5p,
hsa-miR-3122, hsa-miR-1225-3p, hsa-miR-4673, hsa-miR-519d-3p, hsa-miR-196a-5p, hsa-miR-6893-5p, hsa-miR-873-5p, hsa-miR-6741-3p, hsa-miR-1293, hsa-miR-4664-5p, hsa-miR-4478, hsa-miR-6796-3p, hsa-miR-6888-5p, hsa-miR-4801, hsa-miR-877-5p, hsa-miR-6855-3p, hsa-miR-6742-3p, hsa-miR-3622b-3p, hsa-miR-4448, hsa-miR-6132, hsa-miR-542-3p, hsa-miR-6515-3p, hsa-miR-219a-2-3p, hsa-miR-1245a, hsa-miR-519b-3p,
hsa-miR-361-3p, hsa-miR-4731-5p, hsa-miR-6839-5p, hsa-miR-3714, hsa-miR-1343-3p, hsa-miR-4470, hsa-miR-302c-5p, hsa-miR-34c-5p, hsa-miR-6516-3p, hsa-miR-1827, hsa-miR-3613-3p, hsa-miR-3918, hsa-miR-6500-3p, hsa-miR-3132, hsa-miR-5692a, hsa-miR-217-5p, hsa-miR-708-5p, hsa-miR-144-3p, hsa-miR-7853-5p, hsa-let-7b-3p, hsa-miR-378f, hsa-miR-6849-5p, hsa-miR-4695-3p, hsa-miR-424-5p, hsa-miR-105-5p,
hsa-miR-550b-3p, hsa-miR-545-3p, hsa-miR-3689b-3p, hsa-miR-4789-3p, hsa-let-7f-2-3p, hsa-miR-605-3p, hsa-miR-6836-3p, hsa-miR-145-5p, hsa-miR-6127, hsa-miR-4775, hsa-miR-6852-5p, hsa-miR-649, hsa-let-7a-2-3p, hsa-miR-6788-5p, hsa-miR-5691, hsa-miR-520d-5p, hsa-miR-1908-5p, hsa-miR-6872-3p, hsa-miR-142-5p, hsa-miR-663a, hsa-miR-103a-2-5p, hsa-miR-548e-5p, hsa-miR-891a-3p, hsa-miR-512-3p, hsa-miR-661,
hsa-miR-6890-5p, hsa-miR-3158-5p, hsa-miR-5011-5p, hsa-miR-6769a-5p, hsa-miR-3202, hsa-miR-187-3p, hsa-miR-6513-3p, hsa-miR-324-5p, hsa-miR-501-5p, hsa-miR-3689a-3p, hsa-miR-100-5p, hsa-miR-1229-5p, hsa-miR-548s, hsa-miR-4274, hsa-miR-642a-3p, hsa-miR-548p, hsa-miR-3118, hsa-miR-92b-3p, hsa-miR-29b-3p, hsa-miR-4686, hsa-miR-623, hsa-miR-367-3p, hsa-miR-939-5p, hsa-miR-6892-3p, hsa-miR-30c-2-3p,
hsa-miR-548l, hsa-miR-371a-5p, hsa-miR-6511a-5p, hsa-miR-6884-3p, hsa-miR-129-5p, hsa-miR-3689d, hsa-miR-135a-5p, hsa-miR-1910-3p, hsa-miR-342-3p, hsa-miR-378j, hsa-miR-1307-3p, hsa-miR-429, hsa-miR-19b-3p, hsa-miR-34c-3p, hsa-miR-298, hsa-miR-6795-5p, hsa-miR-7109-5p, hsa-miR-2110, hsa-miR-519e-5p, hsa-miR-205-5p, hsa-miR-3164, hsa-miR-6133, hsa-miR-4676-3p, hsa-miR-30c-1-3p, hsa-miR-1324,
hsa-miR-5088-3p, hsa-miR-2467-5p, hsa-miR-3120-3p, hsa-miR-24-1-5p, hsa-miR-34b-3p, hsa-miR-28-5p, hsa-miR-6878-5p, hsa-miR-548ac, hsa-miR-4645-5p, hsa-miR-320c, hsa-miR-5579-5p, hsa-miR-7113-5p, hsa-miR-3137, hsa-miR-6864-3p, hsa-miR-302d-3p, hsa-miR-4294, hsa-miR-30b-5p, hsa-miR-6499-3p, hsa-miR-6831-5p, hsa-miR-548f-3p, hsa-let-7e-5p, hsa-miR-4757-5p, hsa-miR-599, hsa-miR-181a-5p, hsa-miR-6506-5p,
hsa-miR-766-5p, hsa-miR-6731-5p, hsa-miR-937-5p, hsa-miR-6129, hsa-miR-4537, hsa-miR-27a-5p, hsa-miR-6134, hsa-miR-4777-3p, hsa-miR-5584-3p, hsa-miR-497-5p, hsa-miR-514a-5p, hsa-miR-6760-3p, hsa-miR-4434, hsa-miR-6755-3p, hsa-miR-4726-3p, hsa-miR-936, hsa-miR-8055, hsa-miR-421, hsa-miR-181b-3p, hsa-miR-3614-3p, hsa-miR-6835-3p, hsa-miR-190a-5p, hsa-miR-4644, hsa-miR-656-3p, hsa-miR-6805-3p,
hsa-miR-5010-5p, hsa-miR-4795-5p, hsa-miR-6785-5p, hsa-miR-765, hsa-miR-3126-5p, hsa-miR-588, hsa-miR-548h-3p, hsa-miR-4420, hsa-miR-92b-5p, hsa-miR-125b-5p, hsa-miR-8060, hsa-miR-548az-3p, hsa-miR-4652-3p, hsa-miR-4685-3p, hsa-let-7d-5p, hsa-miR-4658, hsa-miR-6865-3p, hsa-miR-1272, hsa-miR-1247-3p, hsa-miR-4640-5p, hsa-miR-1279, hsa-miR-520c-3p, hsa-miR-4716-5p, hsa-miR-6873-3p, hsa-miR-8081,
hsa-miR-5697, hsa-miR-613, hsa-miR-22-3p, hsa-miR-6756-5p, hsa-miR-372-3p, hsa-miR-4672, hsa-miR-5007-3p, hsa-miR-4677-5p, hsa-miR-5588-3p, hsa-miR-4682, hsa-miR-302c-3p, hsa-miR-483-5p, hsa-miR-342-5p, hsa-miR-6808-5p, hsa-miR-6076, hsa-miR-548j-3p, hsa-miR-1249-3p, hsa-miR-4255, hsa-miR-5685, hsa-miR-3664-3p, hsa-miR-8079, hsa-miR-370-3p, hsa-miR-1260b, hsa-miR-6871-5p, hsa-miR-944,
hsa-miR-664a-3p, hsa-miR-4326, hsa-miR-4714-5p, hsa-miR-3199, hsa-miR-7851-3p, hsa-miR-514a-3p, hsa-miR-190b-5p, hsa-miR-4768-3p, hsa-miR-887-3p, hsa-miR-18b-5p, hsa-miR-1297, hsa-miR-6877-3p, hsa-miR-4713-5p, hsa-miR-3681-5p, hsa-miR-6745, hsa-miR-374b-5p, hsa-miR-3688-3p, hsa-miR-1273h-5p, hsa-miR-141-5p, hsa-miR-153-5p, hsa-miR-7-1-3p, hsa-miR-4653-3p, hsa-miR-6755-5p, hsa-miR-365b-5p, hsa-miR-624-5p,
hsa-miR-4753-3p, hsa-miR-5006-3p, hsa-miR-8056, hsa-miR-449b-5p, hsa-miR-597-5p, hsa-miR-548aj-3p, hsa-miR-590-3p, hsa-miR-4690-3p, hsa-miR-181a-2-3p, hsa-miR-7110-3p, hsa-miR-3672, hsa-miR-149-3p, hsa-miR-363-5p, hsa-miR-455-5p, hsa-miR-505-3p, hsa-miR-7153-5p, hsa-miR-6813-3p, hsa-miR-101-5p, hsa-miR-552-5p, hsa-miR-650, hsa-miR-206, hsa-miR-3922-5p, hsa-miR-7111-3p, hsa-miR-548c-3p, hsa-miR-3180,
hsa-miR-3529-3p, hsa-miR-6501-3p, hsa-miR-4740-3p, hsa-miR-6808-3p, hsa-miR-7150, hsa-miR-6817-3p, hsa-miR-1976, hsa-miR-6763-5p, hsa-miR-2467-3p, hsa-miR-1914-3p, hsa-miR-302b-3p, hsa-miR-642a-5p, hsa-miR-4303, hsa-miR-4743-3p, hsa-miR-766-3p, hsa-miR-6744-3p, hsa-miR-6083, hsa-miR-1914-5p, hsa-miR-5583-3p, hsa-miR-25-3p, hsa-miR-515-5p, hsa-miR-6768-5p, hsa-miR-26b-5p, hsa-miR-3609, hsa-miR-384,
hsa-miR-4290, hsa-miR-6824-3p, hsa-miR-3690, hsa-miR-3622a-3p, hsa-miR-8485, hsa-miR-3663-5p, hsa-miR-670-3p, hsa-miR-5692b, hsa-miR-106a-5p, hsa-miR-146a-5p, hsa-miR-373-5p, hsa-miR-6880-5p, hsa-miR-1911-5p, hsa-miR-16-5p, hsa-miR-328-5p, hsa-miR-4685-5p, hsa-miR-6508-3p, hsa-miR-520g-3p, hsa-miR-3940-3p, hsa-miR-34b-5p, hsa-miR-503-3p, hsa-miR-4668-5p, hsa-miR-143-5p, hsa-miR-4784, hsa-miR-6729-3p,
hsa-miR-519e-3p, hsa-miR-6856-3p, hsa-miR-422a, hsa-miR-593-3p, hsa-miR-1284, hsa-miR-365a-3p, hsa-miR-450a-2-3p, hsa-miR-665, hsa-miR-17-5p, hsa-miR-6781-3p, hsa-miR-6738-3p, hsa-miR-146b-5p, hsa-let-7i-5p, hsa-miR-6838-5p, hsa-miR-582-5p, hsa-miR-1298-5p, hsa-miR-6769a-3p, hsa-miR-1306-5p, hsa-miR-3155a, hsa-miR-3182, hsa-miR-6867-5p, hsa-miR-196b-5p, hsa-miR-1294, hsa-miR-6765-5p, hsa-miR-4279,
hsa-miR-193b-3p, hsa-miR-6783-5p, hsa-miR-3659, hsa-miR-4684-5p, hsa-miR-3674, hsa-miR-6740-5p, hsa-miR-760, hsa-miR-7107-3p, hsa-miR-655-5p, hsa-miR-3194-3p, hsa-miR-548z, hsa-miR-122b-5p, hsa-miR-506-3p, hsa-miR-107, hsa-miR-4512, hsa-miR-1228-5p, hsa-miR-7158-3p, hsa-miR-4772-5p, hsa-miR-6778-3p, hsa-miR-6886-3p, hsa-miR-550a-3p, hsa-miR-200c-3p, hsa-miR-6780b-3p, hsa-miR-1304-5p, hsa-miR-1233-5p,
hsa-miR-548au-3p, hsa-miR-200c-5p, hsa-miR-6829-3p, hsa-miR-148a-5p, hsa-miR-3160-3p, hsa-miR-378i, hsa-miR-548ar-3p, hsa-miR-211-5p, hsa-let-7b-5p, hsa-miR-6858-3p, hsa-miR-3192-5p, hsa-miR-4722-5p, hsa-miR-6854-5p, hsa-miR-92a-3p, hsa-miR-149-5p, hsa-miR-525-5p, hsa-miR-3150a-3p, hsa-miR-6832-5p, hsa-miR-99a-3p, hsa-miR-3686, hsa-miR-4691-5p, hsa-miR-875-5p, hsa-miR-4282, hsa-miR-21-5p, hsa-miR-146a-3p,
hsa-miR-4715-3p, hsa-miR-122-5p, hsa-miR-1207-5p, hsa-miR-4320, hsa-miR-219b-5p, hsa-miR-3183, hsa-miR-4435, hsa-miR-6790-3p, hsa-miR-4756-5p, hsa-miR-20a-3p, hsa-miR-4422, hsa-miR-520h, hsa-miR-573, hsa-miR-1247-5p, hsa-miR-302a-3p, hsa-miR-892b, hsa-miR-3612, hsa-miR-5193, hsa-miR-5190, hsa-miR-619-3p, hsa-miR-654-3p, hsa-miR-4743-5p, hsa-miR-605-5p, hsa-miR-194-3p, hsa-miR-377-5p,
hsa-miR-631, hsa-miR-300, hsa-miR-4265, hsa-let-7a-3p, hsa-miR-6769b-5p, hsa-miR-6857-3p, hsa-miR-3187-3p, hsa-miR-940, hsa-miR-328-3p, hsa-miR-6792-3p, hsa-miR-3978, hsa-miR-4324, hsa-miR-1224-3p, hsa-miR-155-5p, hsa-miR-181b-2-3p, hsa-miR-1250-3p, hsa-miR-302b-5p, hsa-miR-3149, hsa-miR-3135b, hsa-miR-520a-3p, hsa-miR-4258, hsa-miR-4772-3p, hsa-let-7f-1-3p, hsa-miR-27b-5p, hsa-miR-6516-5p,
hsa-miR-6717-5p, hsa-miR-1233-3p, hsa-miR-335-3p, hsa-miR-7114-5p, hsa-miR-4638-5p, hsa-miR-548aa, hsa-miR-3143, hsa-miR-6768-3p, hsa-miR-527, hsa-miR-4287, hsa-miR-3198, hsa-miR-6752-5p, hsa-miR-331-3p, hsa-miR-99b-3p, hsa-miR-20a-5p, hsa-miR-3188, hsa-miR-4439, hsa-miR-26a-5p, hsa-miR-7107-5p, hsa-miR-372-5p, hsa-miR-320d, hsa-miR-4531, hsa-miR-6080, hsa-miR-6871-3p, hsa-miR-6875-3p,
hsa-miR-4524a-5p, hsa-miR-1-3p, hsa-miR-5703, hsa-miR-3688-5p, hsa-miR-134-3p, hsa-miR-3163, hsa-miR-411-5p, hsa-miR-493-5p, hsa-miR-23b-5p, hsa-miR-212-5p, hsa-miR-124-3p, hsa-miR-202-3p, hsa-miR-125a-3p, hsa-miR-4635, hsa-miR-3185, hsa-miR-2276-3p, hsa-miR-2682-3p, hsa-miR-6895-3p, hsa-miR-4739, hsa-miR-452-5p, hsa-miR-5699-3p, hsa-miR-6866-3p, hsa-miR-520e-3p, hsa-miR-141-3p, hsa-miR-34a-3p,
hsa-miR-548aj-5p, hsa-miR-197-3p, hsa-miR-548a-3p, hsa-miR-4735-3p, hsa-miR-6509-3p, hsa-miR-6819-5p, hsa-miR-660-3p, hsa-miR-4760-3p, hsa-miR-877-3p, hsa-miR-7156-5p, hsa-miR-9500, hsa-miR-1321, hsa-miR-6746-5p, hsa-miR-4477a, hsa-miR-324-3p, hsa-miR-6777-5p, hsa-miR-744-3p, hsa-miR-495-5p, hsa-miR-125a-5p, hsa-miR-200b-3p, hsa-miR-4700-3p, hsa-miR-4272, hsa-miR-3159, hsa-miR-7153-3p, hsa-miR-4786-5p,
hsa-miR-6724-5p, hsa-miR-6857-5p, hsa-miR-431-5p, hsa-miR-195-3p, hsa-miR-3924, hsa-miR-6832-3p, hsa-miR-375-3p, hsa-miR-6739-3p, hsa-miR-5696, hsa-miR-378c, hsa-miR-6764-5p, hsa-miR-6720-5p, hsa-miR-7154-3p, hsa-miR-4722-3p, hsa-miR-608, hsa-miR-627-5p, hsa-miR-646, hsa-miR-6764-3p, hsa-miR-892c-3p, hsa-miR-1304-3p, hsa-miR-4438, hsa-miR-4514, hsa-miR-513a-3p, hsa-miR-1197, hsa-miR-6504-3p,
hsa-miR-203a-3p, hsa-miR-101-3p, hsa-miR-2114-3p, hsa-miR-6820-3p, hsa-miR-7110-5p, hsa-miR-98-3p, hsa-miR-4667-3p, hsa-miR-3689c, hsa-miR-1296-3p, hsa-miR-3654, hsa-miR-515-3p, hsa-miR-541-5p, hsa-miR-7152-5p, hsa-miR-122b-3p, hsa-miR-4254, hsa-miR-4473, hsa-miR-148b-3p, hsa-miR-6783-3p, hsa-miR-4284, hsa-miR-3652, hsa-miR-550a-5p, hsa-miR-4323, hsa-miR-4266, hsa-miR-338-5p, hsa-miR-4322,
hsa-miR-5582-3p, hsa-miR-1203, hsa-miR-6840-3p, hsa-miR-32-3p, hsa-miR-34a-5p, hsa-miR-509-3-5p, hsa-miR-7111-5p, hsa-miR-7-2-3p, hsa-miR-5787, hsa-miR-1288-5p, hsa-miR-4778-5p, hsa-miR-548ah-3p, hsa-miR-4666a-3p, hsa-let-7g-5p, hsa-miR-6809-5p, hsa-miR-4692, hsa-miR-548ay-3p, hsa-miR-4660, hsa-miR-519a-3p, hsa-miR-378d, hsa-miR-6780a-3p, hsa-miR-6130, hsa-miR-938, hsa-miR-4705, hsa-miR-18a-5p,
hsa-miR-4502, hsa-miR-526b-3p, hsa-miR-3196, hsa-miR-3622b-5p, hsa-miR-767-5p, hsa-miR-4309, hsa-miR-504-3p, hsa-miR-6753-3p, hsa-miR-6777-3p, hsa-miR-2116-3p, hsa-miR-497-3p, hsa-miR-887-5p, hsa-miR-143-3p, hsa-miR-6791-3p, hsa-miR-15a-5p, hsa-miR-6510-5p, hsa-miR-1295b-3p, hsa-miR-6747-5p, hsa-let-7g-3p, hsa-miR-8076, hsa-miR-924, hsa-miR-548t-3p, hsa-miR-627-3p, hsa-miR-98-5p, hsa-miR-6512-3p,
hsa-miR-6821-3p, hsa-miR-4458, hsa-miR-520d-3p, hsa-miR-7160-5p, hsa-miR-618, hsa-miR-383-3p, hsa-miR-369-3p, hsa-miR-548e-3p, hsa-miR-664a-5p, hsa-miR-4430, hsa-miR-504-5p, hsa-miR-2682-5p, hsa-miR-6869-5p, hsa-miR-155-3p, hsa-miR-320b, hsa-miR-518a-5p, hsa-miR-483-3p, hsa-miR-619-5p, hsa-miR-4729, hsa-miR-6773-3p, hsa-miR-451a, hsa-miR-548f-5p, hsa-miR-4697-3p, hsa-miR-1275, hsa-miR-6884-5p,
hsa-miR-548am-3p, hsa-miR-513b-5p, hsa-miR-548ae-3p, hsa-miR-592, hsa-miR-5693, hsa-miR-1185-2-3p, hsa-miR-365a-5p, hsa-miR-4651, hsa-miR-18a-3p, hsa-miR-5196-3p, hsa-miR-302f, hsa-miR-4464, hsa-miR-939-3p, hsa-miR-3192-3p, hsa-miR-20b-5p, hsa-miR-6737-5p, hsa-miR-376a-5p, hsa-miR-330-5p, hsa-miR-5582-5p, hsa-miR-4325, hsa-miR-4639-5p, hsa-miR-96-5p, hsa-miR-758-3p, hsa-miR-4472, hsa-miR-548ap-3p,
hsa-miR-3180-3p, hsa-let-7c-5p, hsa-miR-6885-3p, hsa-miR-199a-5p, hsa-miR-6811-5p, hsa-miR-513c-3p, hsa-miR-4796-3p, hsa-miR-4447, hsa-miR-6818-3p, hsa-miR-7849-3p, hsa-miR-509-5p, hsa-miR-558, hsa-miR-1468-3p, hsa-miR-4490, hsa-miR-4665-5p, hsa-miR-6799-5p, hsa-miR-5189-3p, hsa-miR-382-3p, hsa-miR-575, hsa-miR-7977, hsa-miR-3606-3p, hsa-miR-329-3p, hsa-miR-4742-3p, hsa-miR-3156-3p, hsa-miR-1305,
hsa-miR-302d-5p, hsa-miR-30b-3p, hsa-miR-4455, hsa-miR-802, hsa-miR-5683, hsa-miR-4659b-3p, hsa-miR-210-3p, hsa-miR-4717-3p, hsa-miR-378b, hsa-miR-4276, hsa-miR-33b-3p, hsa-miR-8085, hsa-miR-139-5p, hsa-miR-1245b-3p, hsa-miR-4731-3p, hsa-miR-8063, hsa-miR-5589-3p, hsa-miR-6090, hsa-miR-4429, hsa-miR-3179, hsa-miR-500a-3p, hsa-miR-5197-5p, hsa-miR-3664-5p, hsa-miR-532-3p, hsa-miR-6766-5p,
hsa-miR-4706, hsa-miR-4649-3p, hsa-miR-6749-3p, hsa-miR-1343-5p, hsa-miR-150-5p, hsa-miR-2114-5p, hsa-miR-6870-5p, hsa-miR-8065, hsa-miR-3611, hsa-miR-4779, hsa-miR-6842-5p, hsa-miR-4693-3p, hsa-miR-3151-5p, hsa-miR-3136-5p, hsa-miR-4268, hsa-miR-548x-3p, hsa-miR-624-3p, hsa-miR-490-5p, hsa-miR-3685, hsa-miR-23a-5p, hsa-miR-190a-3p, hsa-miR-4797-5p, hsa-miR-1234-3p, hsa-miR-4452, hsa-miR-204-3p,
hsa-miR-1301-3p, hsa-miR-335-5p, hsa-miR-5093, hsa-miR-485-5p, hsa-miR-195-5p, hsa-miR-4465, hsa-miR-134-5p, hsa-miR-1915-3p, hsa-miR-6893-3p, hsa-miR-423-5p, hsa-miR-4273, hsa-miR-3160-5p, hsa-miR-532-5p, hsa-miR-520b-3p, hsa-miR-3713, hsa-miR-3926, hsa-miR-3646, hsa-miR-6819-3p, hsa-miR-6849-3p, hsa-miR-106b-3p, hsa-miR-544b, hsa-miR-31-5p, hsa-miR-6779-5p, hsa-miR-93-3p, hsa-miR-6878-3p,
hsa-miR-204-5p, hsa-miR-8053, hsa-miR-449a, hsa-miR-615-3p, hsa-miR-548at-3p, hsa-miR-3194-5p, hsa-miR-3158-3p, hsa-miR-450a-1-3p, hsa-miR-126-5p, hsa-miR-4457, hsa-miR-3667-3p, hsa-miR-2392, hsa-miR-378a-5p, hsa-miR-215-5p, hsa-miR-4698, hsa-miR-548aw, hsa-miR-3975, hsa-miR-5571-5p, hsa-miR-8082, hsa-miR-33a-5p, hsa-miR-224-3p, hsa-miR-514b-3p, hsa-miR-6760-5p, hsa-miR-3191-5p, hsa-miR-371b-5p,
hsa-miR-4670-3p, hsa-miR-579-3p, hsa-miR-1228-3p, hsa-miR-490-3p, hsa-miR-589-5p, hsa-miR-4756-3p, hsa-miR-503-5p, hsa-miR-548b-3p, hsa-miR-4659a-3p, hsa-miR-4510, hsa-miR-6715b-5p, hsa-miR-548x-5p, hsa-miR-6797-3p, hsa-miR-664b-3p, hsa-miR-10a-5p, hsa-miR-4671-3p, hsa-miR-193b-5p, hsa-miR-6772-3p, hsa-miR-4267, hsa-miR-4423-5p, hsa-miR-4280, hsa-miR-8052, hsa-miR-491-5p
